Organism: Homo sapiens
Source: TransmiR v3, literature

Activated microRNAs (2):
- hsa-mir-143: PMID 20382746
- hsa-mir-145: PMID 20382746

Transcription factor: IFNG (interferon gamma)
